microRNA set: CEMP1
Species: Homo sapiens
Database: miEAA, miRTarBase mature

microRNAs (1):
hsa-miR-26b-5p
